Organism: Caenorhabditis elegans
Source: WormEnrichr library GO Biological Process 2018
Set type: genes annotated to a Gene Ontology biological process

Genes (12):
- pcrg-1 (Parkin coregulated gene protein homolog)
- ces-1 (C2H2-type domain-containing protein)
- tank-1 (Poly)
- gst-1 (Glutathione S-transferase P)
- skn-1 (BZIP domain-containing protein;Protein skinhead-1)
- ced-9 (Apoptosis regulator ced-9)
- sek-1 (Dual specificity mitogen-activated protein kinase kinase sek-1)
- djr-1.1 (Glutathione-independent glyoxalase DJR-1.1)
- lrk-1 (Leucine-rich repeat serine/threonine-protein kinase 1)
- impt-1 (Protein IMPACT homolog)
- pmk-1 (Mitogen-activated protein kinase pmk-1)
- djr-1.2 (Glutathione-independent glyoxalase DJR-1.2)

Gene list: negative regulation of cell death (GO:0060548)
